# combined oxidative phosphorylation deficiency 31

Organism: Homo sapiens
Source: Rat Genome Database disease ontology annotations
Evidence codes: IAGP association of genotype and phenotype

A combined oxidative phosphorylation deficiency characterized by global developmental delay, severe hypotonia, and left ventricular non-compaction that has material basis in homozygous or compound heterozygous mutation in the MIPEP gene on chromosome 13q12.12.

Genes annotated directly (1):
- MIPEP (mitochondrial intermediate peptidase): IAGP from ClinVar; IAGP from OMIM; IAGP from ClinVar PMID:16199547; 4 more

Identifier: DOID:0111488
Synonyms: COXPD31; lethal left ventricular non-compaction-seizures-hypotonia-cataract-developmental delay syndrome; MIPEP-related condition
Parent terms: is a autosomal recessive disease; is a combined oxidative phosphorylation deficiency
